# negative regulation of bicellular tight junction assembly

Organism: Mus musculus
Source: Gene Ontology annotations
Aspect: biological process
Evidence codes: IEA electronic annotation; ISO sequence orthology

Any process that stops, prevents or reduces the frequency, rate or extent of tight junction assembly.

Genes annotated directly (5):
- Ikbkb (inhibitor of kappaB kinase beta): involved in, ISO
- Rock1 (Rho-associated coiled-coil containing protein kinase 1): involved in, IEA; ISO
- Rock2 (Rho-associated coiled-coil containing protein kinase 2): involved in, ISO
- Rps6 (ribosomal protein S6): involved in, ISO
- Tnf (tumor necrosis factor): involved in, IEA; ISO

Identifier: GO:1903347
Synonyms: down regulation of tight junction assembly; down regulation of tight junction formation; down-regulation of tight junction assembly; down-regulation of tight junction formation; downregulation of tight junction assembly; downregulation of tight junction formation
Parent terms: is a negative regulation of cell junction assembly; is a regulation of bicellular tight junction assembly
Regulates: negatively regulates bicellular tight junction assembly
